HOXC8 (homeobox C8)
Homo sapiens, ChEA3 tissue library, skin

Content: genes co-expressed with the factor in samples of this tissue

Co-expressed genes (300):
HOXC6, LTBP2, HTRA1, MC4R, KCNK2, HOXB5, HOXB8, ISLR, HOXB2, LOX, ADAMTSL1, TMEM119, RP5-877J2.1, GREM2, GAS6, EN1, GSC, PALM2AKAP2, HOXB3, ITGA11, OSR1, BMPER, VIM, HOXB6, MYO1D,
SP9, TMEM47, TIMP2, CTD-2545G14.7, RCAN2, HSPB6, RECK, FAM180A, CCN5, HOXB7, PLBD2, SSC5D, FOXD1, PAM, JCAD, SRPX, MMP2, STEAP3, HOXC5, ITGB5, CYB5R3, EHD2, TGFBI, NFIX, PACS1,
MXRA7, WNT5B, CREB3L1, SCARF2, OR1J4, CTHRC1, STC2, PCDHGC3, TAFA5, FN1, NKX2-6, COL6A2, AC073621.2, BACE1, SMPD1, ITGBL1, HOXB4, EMILIN1, HSPB7, LRP10, MXRA8, VASN, RTL5, TGFB1, RSU1P1,
PLPP3, CSF1, GREM1, PEA15, GDNF, VSTM4, RCN3, COL6A3, DPT, ERGIC1, ACKR4, MTSS2, COL12A1, LRRN4CL, KCNK15, ZNF358, LRP3, APCDD1L, MGAT4B, RCN1, GALNT15, SHISAL1, DKK3, LRRC32, LDHAP3,
RTL8C, COL6A1, RFLNA, COL8A1, CERCAM, NRP1, TRAM2, HAND2, C11orf87, MVP, ANXA11, MAN2B2, HOXC4, AC009336.19, PDGFRB, ADGRA2, PLPPR2, CCDC80, PIP5K1C, GALNT10, DOK1, FBLN2, COLEC12, GDF5, RP11-216L13.17,
SEPTIN11, LRP1, NDST1, CD248, SLIT3, CCN4, RP11-805F19.4, SNX9, SPON2, NUCB1, LRFN3, TMEM158, SYDE1, LDHAP7, PRKACA, FOXL2, CHPF, PLIN3, NBL1, RAB11FIP5, FGFRL1, PCGF2, CYBRD1, ECM1, SCAMP4,
ARSA, CDC14B, BRINP1, GRINA, MLLT1, MRC2, PCDHGB7, LOXL1, EFEMP2, S100A4, MMP14, CPXM2, SERPINH1, CAPZB, FTH1, TNFSF12, ANXA6, STS, TMEM109, SELENON, RIPOR1, NPTX1, DAB2, CCND1, KANK2,
TWIST2, ANGPTL2, HEG1, LMF2, CTSB, PSG4, PCOLCE, CD99L2, ELK3, RFTN1, CAVIN1, NUMBL, GBE1, ZCCHC24, HOXC9, HSD3B7, CTSK, LMNA, RNH1, CLIP3, RGMB, CAPNS1, PTPRN, ZDHHC1, RP11-834C11.12,
CLDN11, MEIS3, FKBP10, TNFRSF1A, RAB3IL1, SHISA4, TOR1B, SKI, NLGN2, ENG, CCBE1, PLOD1, DLGAP4, ANPEP, NRN1, CLIP2, ADAMTS7P1, LAMP1, IDUA, IKBIP, HABP4, BRI3, CD99, LDOC1, CTSA,
HOXD4, CDIPT, PCDHGA12, LARP6, WIZ, CHST14, IRX1, ZBTB47, ARHGDIA, NPDC1, GNA11, LOXL2, COL5A1, CTIF, FAM20C, RASA3, CCDC92, DPP4, DMPK, RP4-740C4.5, ITGA5, RIN3, FIBIN, ARL2BP, AP2A1,
ADD1, RRAGA, SORBS3, COL1A1, LBH, MAP1S, DDR2, TMEM240, STMN2, THY1, CDH13, RIC8A, CNIH3, CLMP, MAP1A, PKN1, DIRAS1, TMEM200B, ZYX, COPZ2, AK5, CD276, GAA, GLIS2, P4HA3,
UBXN6, POFUT2, RP11-815J4.7, ST6GALNAC6, LAMB2, TPM4, NFASC, EVA1B, PARVA, SLC38A10, RPS6KA2, TLN1, MARVELD1, BMP1, SYNC, SCAF1, ACVR1, CIZ1, ENTREP3, CTSZ, C11orf68, CUEDC1, INF2, CTDNEP1, CKAP4
